# PMC6208860-12035 2018 1036 MOESM1 ESM.docx-1-DOWN-regulated AD-genes 8

Organism: Homo sapiens
Source: Enrichr library Rummagene signatures
Set type: gene sets mined from supplementary tables of open-access papers
Resource: https://rummagene.com/

Labelled down (82):
TLN2 SPHKAP TAF9 TRAPPC1 TMEM169 SPAG7 STARD3NL TIMM8A SYT13 SV2B TMEFF2 TIMM8B SPRED2 TAF9B SPRY4 TM6SF1 TOX4 THYN1 SYBU SPTSSB TFB2M SPATS2L SORCS3 TMLHE SNX4
FPGT-TNNI3K SPRED1 STK39 TMX3 SRP19 TPRG1L SPINT2 SURF2 SULT4A1 SPRYD7 SPRYD3 SNX10 TOX2 STAMBPL1 STAT4 SYNCRIP STAR SYT5 SV2A TMED4 TRAM1L1 STX12 SRSF3 SPON2 CDC50A
SUSD4 TM2D1 TBC1D22A SPATA7 TMEM130 SRSF8 TM7SF2 TMEM151A SYP TARBP1 TMEM178A SNX8 SNX24 TMEM141 ZNRD2 SYTL2 TRAP1 TERF2IP TBCC STXBP1 SRM THOC3 STMN3 SRSF7 TCEA2
TLK1 TNNI3K SPCS1 TRAPPC11 TMEM50A DYNLT5 TBP

Study: PMC6208860
